subcutis
Homo sapiens, Harmonizome dataset TISSUES Text-mining Tissue Protein Expression Evidence Scores

The deeper part of the dermis. (BRENDA Tissue and Enzyme Source Ontology, BTO_0001314)

Set type: tissue
Association: protein-tissue associations from automated text-mining of biomedical literature
Measurement: association by text-mining

Genes (452):
INS, LEP, LIPE, LPL, PPARG, RETN, FABP4, FASN, PLIN1, LMNA, SCD, FTO, CD68, HSD11B1, RBP4, IL6, PNPLA2, CRP, SREBF1, CD34, SERPINE1, NAMPT, UCP2, LYPLAL1, TNF,
UCP1, ADIPOR1, ADIPOR2, ADRB3, ACACA, IGF1, COG2, LEPR, PPARA, HBA2, HBA1, ITLN1, APOB, FNDC5, UCP3, INSR, IRS1, SERPINA12, BSCL2, ALB, CD36, PPARGC1A, CCL2, PDLIM1, PNPLA3,
EMC8, LPIN1, CIDEC, AGT, H6PD, MIGA1, AGPAT2, SHBG, DGAT2, MLANA, RARRES2, THNSL2, GOT2, ANGPTL4, TCF7L2, F8, CLMB, ACLY, INSIG2, ZC3H4, CFD, DLK1, NEGR1, SCARB2, CWF19L1,
SOCS3, TTR, NCAM1, SEC16B, TMEM18, GH1, MTIF3, CAVIN1, SLC44A5, CABCOCO1, FOXO4, WNT10B, REPIN1, SCARB1, SMUG1, FFAR2, CES1, PPAN, ENO2, R3HDM2, SLC27A1, WDTC1, FGF2, NRXN3, IGFBP3,
SIRT1, COX4I1, CD4, NCAPG, ADRB2, GHRL, HSD17B13, TIA1, TBX15, PNLIP, ADRA2A, SLC2A1, GK, TFAM, MDH1, FADS2, BGLAP, IRS2, KBTBD2, G6PD, METRNL, RASL12, EWSR1, DGAT1, ELOVL3,
CLEC2A, CHKB, BMP2, CPEB4, MDH2, PTH, CRACR2A, CPXM1, TTLL7, GNAS, HKDC1, TGM4, RXRG, TFAP2B, CNR1, DHRSX, ZNF423, GNPDA2, CD163, ADGRE1, ELOVL6, USF1, CST11, ACSS2, RSPO3,
RABGGTA, HCAR2, PLIN2, MC4R, CCDC3, THRSP, AZGP1, APOC3, FABP3, THY1, EMD, CEACAM8, NPY4R, CD5, GZMH, CXCL8, PLG, TCF7, PRDM16, POC5, ICAM1, HOXC13, MCTP2, SORBS1, SLC52A2,
KRT20, IGF2, TXLNG, FADS1, QPCTL, NR3C1, SLC37A2, GOT1, FBF1, GHRH, PLCD3, VEGFA, S100A9, ALPG, ALPL, ALPP, LYZ, SPARC, ACTG1, TMPRSS11D, AQP7, LINGO2, MB, GIP, ACSBG2,
GIPR, OR2H2, GCG, FGF21, NRF1, GSE1, EXOSC4, AKT1, PMM2, OIP5, LRP4, CHCHD7, IL18, HSD11B2, PNPLA4, INSIG1, AOC2, KNL1, ACAN, SH2B1, PTX3, MEG3, ACSM1, VWF, CPT1A,
ACTB, ESR1, PDE3B, STK33, APOA1, GPR83, CDKN2B, COL1A1, CDCA7, ST20, ZNF652, VCAM1, NR1H3, AOC3, ACADM, CAV1, GINS2, NES, AKIRIN2, SHOX2, GAPDH, USP25, SYP, ZNRF3, C1QTNF9,
G0S2, UPK3B, GGT1, GPC3, PHB2, ADRB1, CALD1, GRB14, PROX1, ADA, MDS2, PLTP, MAT2B, PPARD, HRAS, IL1B, SULT2A1, APOE, FAAH, HMGA2, HADH, AKR1C2, ACSL1, XYLB, SAA1,
LRP10, ST6GALNAC5, IRX6, NSUN5, GPSM2, BCO2, FTH1, IMMP2L, HOXC8, PPM1K, IGFBP1, TNFRSF1B, GHR, FOXC2, PGAM1, ABHD5, ADAMTS9, LMNB2, PDIA3, DCN, PDK4, COL6A3, ORM1, ART5, AHSG,
B3GAT1, ADIPOQ, CEBPB, RPGRIP1L, MIR27B, ELOVL2, TSKU, SMPD3, CEBPD, SYNE3, ACOX1, ATP10A, PPP1R3B, SHF, MIB1, NOS3, ST6GALNAC3, PLEKHA7, ARID3B, ALDH1A3, SELE, CD44, ACSS1, ACE, USP5,
PPARGC1B, MFF, SLC2A4, MT2A, DECR1, MBD1, MC1R, POLG, NAALADL1, ALDH1A1, LYVE1, PPRC1, SLC30A7, BCAT2, RNF138, IFI30, HAVCR1, AGRP, LY86, NMT2, IL1RN, PTPRC, FTL, UQCRC1, CALCA,
APOBEC2, NMRK2, OGN, ELOVL1, NPY1R, SLC16A2, RPL27A, AKR1C1, ADGRL2, APOC1, RAI1, FABP2, PFDN5, ERBIN, NUCB2, SAA2, PCNA, MIF, CACNB2, YRDC, CARTPT, TAOK1, SMAD1, EGFL6, PLIN3,
HSPA1A, FN1, HP, TNFRSF8, TNNT2, INMT, MSTN, MMP9, KCTD15, PTGS2, B2M, MT1A, PTPN1, FPGT, MIR186, KRT15, HPR, AKR1C3, NGEF, WDR76, NSDHL, CCL3, GABPA, SIM1, PLAT,
CLDN1, PTGR1, PMM1, LPA, TIMP1, MGLL, CPT2, HNRNPU, LAX1, SST, CLDN7, PGM1, TF, IGFBP2, ADCY2, CD79A, CSH2, NPY, GPAT4, METRN, GLMN, EFS, MGAT4B, MYOG, THADA,
IDH2, GGA2, MITF, PDGFB, NOP2, MGP, SPRY2, VLDLR, EBF1, MAP2K5, ETV3, GLYATL1, SRY, MIR130B, IGFBP5, RXRA, SIRT6, RECQL5, GEN1, DCPS, MLYCD, PER2, MLX, RPS18P12, ATM,
GPBAR1, NFE2L3
